Organism: Homo sapiens
Source: GeneSigDB
Tissue: Stomach
Study organism: Human
Platform: affy_U133A
Source paper: PMID 17325667, Table21

Genes (14):
- CCN2 (cellular communication network factor 2)
- CDH13 (cadherin 13)
- CDH6 (cadherin 6)
- ELMO1 (engulfment and cell motility 1)
- FSCN1 (fascin actin-bundling protein 1)
- ITGA3 (integrin subunit alpha 3)
- MMP2 (matrix metallopeptidase 2)
- MMP3 (matrix metallopeptidase 3)
- MYO10 (myosin X)
- NEDD9 (neural precursor cell expressed, developmentally down-regulated 9)
- PDLIM1 (PDZ and LIM domain 1)
- SPP1 (secreted phosphoprotein 1)
- TFPI2 (tissue factor pathway inhibitor 2)
- TPM2 (tropomyosin 2)

Signature: Stomach_Mahadevan07_15genes
Table 2. Overexpression of genes related to the cytoskeleton  cell adhesion and ECM in GIST-R cells versus GIST-S cells that may correlate with the 'morphological switch' Abbreviations: GIST  gastrointestinal stromal tumors; ECM  extracellular matrix.
